# Exhausted CD8 + T cell, Undefined, Melanoma

Organism: Homo sapiens
Source: CellMarker 2.0
Tissue: Undefined
Condition: Melanoma

Marker genes (2):
- HAVCR2 (hepatitis A virus cellular receptor 2): experiment (PMID 35108529)
- PDCD1 (programmed cell death 1): experiment (PMID 35108529)

Papers: PD-1 blockade therapy promotes infiltration of tumor-attacking exhausted T cell clonotypes. Cell reports 2022 (PMID 35108529)
